Organism: Mus musculus
Source: miEAA, GO Annotations indirect mature

microRNAs (58):
mmu-miR-129-5p mmu-miR-425-5p mmu-miR-143-5p mmu-miR-466f-3p mmu-miR-7b-5p mmu-miR-5101 mmu-miR-1948-3p mmu-miR-338-5p mmu-miR-139-5p mmu-miR-362-3p mmu-miR-466d-5p mmu-miR-10a-5p mmu-miR-654-3p mmu-miR-3071-5p mmu-miR-466m-3p mmu-miR-3076-5p mmu-miR-344c-3p mmu-miR-669b-5p mmu-miR-203-3p mmu-miR-342-3p mmu-miR-1941-5p mmu-miR-335-3p mmu-miR-1191a mmu-miR-17-5p mmu-miR-466l-5p
mmu-miR-15a-5p mmu-miR-466o-3p mmu-miR-181a-5p mmu-miR-665-3p mmu-miR-27a-3p mmu-miR-155-5p mmu-miR-20a-5p mmu-miR-329-3p mmu-miR-26a-5p mmu-miR-1188-5p mmu-miR-466k mmu-miR-344-3p mmu-miR-92a-3p mmu-miR-9-5p mmu-miR-466q mmu-miR-541-5p mmu-miR-155-3p mmu-miR-493-3p mmu-miR-3061-3p mmu-miR-377-3p mmu-miR-500-3p mmu-miR-106b-5p mmu-miR-30e-5p mmu-miR-5135 mmu-miR-23a-3p
mmu-miR-501-3p mmu-miR-466i-5p mmu-miR-694 mmu-miR-3082-5p mmu-miR-24-3p mmu-miR-466i-3p mmu-miR-29b-3p mmu-miR-878-5p

microRNA set: positive regulation of fibroblast apoptotic process (GO:2000271)
